Organism: Rattus norvegicus
Source: Gene Ontology annotations
Aspect: biological process
Evidence codes: ISO sequence orthology

Genes annotated directly (3):
- Cd101 (CD101 molecule): acts upstream of or within, ISO
- Il3 (interleukin 3): acts upstream of or within, ISO
- Kitlg (KIT ligand): acts upstream of or within, ISO

Further genes annotated to more specific terms (81):
Traf6, Csf1r, Tnfsf11, Il34, Hax1, Notch2, Ccl9, Pf4, Ccr1, Ripk1, Acin1, Evi2b, Il12b, Il23a, Tyrobp, Casp8, Tm4sf19, Slc9b2, LOC120098270, Calca, Cd4, Ror2, Lif, Rb1, Csf2,
Gfi1b, Gsk3b, Hsf1, Nedd9, Dcstamp, Rab44, Tesc, Tnf, Il5, Dlk1, Trib1, Runx1, Pla2g3, Id2, Tgfb1, Il20, Ninj1, Ikzf1, Csf1, Ca2, Tescl, Coro1c, Ccl5, Ppp3ca, Pou4f1,
Ctnnbip1, Ocstamp, Tmem64, Fadd, Ccl3, Mir145, Stat5a, Lef1, Hcls1, Rptor, Ifng, Prkca, Il17a, Fos, Cd74, Klf10, RT1-Db1, Eeig1, Asxl2, Mir223, Zfp36l1, Trem2, Jun, Itgam, Fes,
Creb1, Gnas, Tnfrsf11a, Gpr68, Ppargc1b, Pou4f2

GO term: positive regulation of myeloid leukocyte differentiation
Any process that activates or increases the frequency, rate, or extent of myeloid leukocyte differentiation.
Identifier: GO:0002763
Synonyms: up regulation of myeloid leukocyte differentiation; up-regulation of myeloid leukocyte differentiation; upregulation of myeloid leukocyte differentiation
Parent terms: is a regulation of myeloid leukocyte differentiation; is a positive regulation of myeloid cell differentiation; is a positive regulation of leukocyte differentiation
Regulates: positively regulates myeloid leukocyte differentiation
Child terms with annotated genes: positive regulation of granulocyte differentiation (12); positive regulation of macrophage differentiation (18); positive regulation of monocyte differentiation (11); positive regulation of osteoclast differentiation (42); positive regulation of mast cell differentiation (3)
